# Beta-D-Glucose

Organism: Homo sapiens
Source: Harmonizome dataset DrugBank Drug Targets
Set type: drug
Association: protein-drug associations by manual literature curation
Measurement: association by literature curation

D-Glucopyranose with beta configuration at the anomeric centre. (Chemical Entities of Biological Interest Ontology, CHEBI_15903)

Genes (22):
- AMY1A (amylase alpha 1A)
- AMY2A (amylase alpha 2A)
- AMY2B (amylase alpha 2B)
- GCK (glucokinase)
- GLT6D1 (glycosyltransferase 6 domain containing 1)
- GNPDA1 (glucosamine-6-phosphate deaminase 1)
- HK1 (hexokinase 1)
- IFNB1 (interferon beta 1)
- KRTAP5-2 (keratin associated protein 5-2)
- KRTAP5-3 (keratin associated protein 5-3)
- LCTL (lactase like)
- LGALS2 (galectin 2)
- LGALS7 (galectin 7)
- MB (myoglobin)
- NCAN (neurocan)
- NUDT9 (nudix hydrolase 9)
- PTGS1 (prostaglandin-endoperoxide synthase 1)
- PYGL (glycogen phosphorylase L)
- PYGM (glycogen phosphorylase, muscle associated)
- SFTPD (surfactant protein D)
- SIGLEC1 (sialic acid binding Ig like lectin 1)
- SMARCA5 (SNF2 related chromatin remodeling ATPase 5)

Link: http://www.drugbank.ca/drugs/DB02379
